Organism: Gallus gallus
Source: miEAA, miRBase Chromosomes mature

microRNAs (1):
- gga-miR-1634

microRNA set: AADN04004633.1
